# pheochromocytoma cell line

Organism: Homo sapiens
Source: Harmonizome dataset TISSUES Curated Tissue Protein Expression Evidence Scores
Set type: tissue
Association: protein-tissue associations by integrating evidence from manual literature curation
Measurement: association by literature curation

Genes (37):
- ACTR6 (actin related protein 6)
- ADM (adrenomedullin)
- AK3 (adenylate kinase 3)
- BACE2 (beta-secretase 2)
- BCL2L13 (BCL2 like 13)
- CALCA (calcitonin related polypeptide alpha)
- CALCB (calcitonin related polypeptide beta)
- CHMP4A (charged multivesicular body protein 4A)
- CYP20A1 (cytochrome P450 family 20 subfamily A member 1)
- DCTPP1 (dCTP pyrophosphatase 1)
- DDC (dopa decarboxylase)
- EIF2A (eukaryotic translation initiation factor 2A)
- ERGIC2 (ERGIC and golgi 2)
- GCH1 (GTP cyclohydrolase 1)
- GTF3C6 (general transcription factor IIIC subunit 6)
- HDAC8 (histone deacetylase 8)
- ITFG1 (integrin alpha FG-GAP repeat containing 1)
- JKAMP (JNK1/MAPK8 associated membrane protein)
- LMBRD1 (LMBR1 domain containing 1)
- LRMDA (leucine rich melanocyte differentiation associated)
- MAP1LC3B (microtubule associated protein 1 light chain 3 beta)
- MRPL16 (mitochondrial ribosomal protein L16)
- MRPL51 (mitochondrial ribosomal protein L51)
- MS4A6A (membrane spanning 4-domains A6A)
- NDUFA13 (NADH:ubiquinone oxidoreductase subunit A13)
- PPP2CB (protein phosphatase 2 catalytic subunit beta)
- PSME3IP1 (proteasome activator subunit 3 interacting protein 1)
- RAB31 (RAB31, member RAS oncogene family)
- RPS11 (ribosomal protein S11)
- RPS18 (ribosomal protein S18)
- RPS7 (ribosomal protein S7)
- SLC18A1 (solute carrier family 18 member A1)
- SOSTDC1 (sclerostin domain containing 1)
- TATDN1 (TatD DNase domain containing 1)
- TIMM10B (translocase of inner mitochondrial membrane 10B)
- VIP (vasoactive intestinal peptide)
- VPS35 (VPS35 retromer complex component)
